NONMMUG024063
Mus musculus, miEAA, NPInter mature

microRNAs (3):
mmu-miR-153-3p, mmu-miR-382-5p, mmu-miR-758-3p
